Compound: Kinome_131
Species: Homo sapiens
Database: DSigDB
Evidence: kinase inhibitor profiling, Roche panel

Targets (7):
- CDC7 (cell division cycle 7): Ki 2.51189 nM
- CLK4 (CDC like kinase 4): Ki 5.01187 nM
- MELK (maternal embryonic leucine zipper kinase): Ki 1.99526 nM
- PKN2 (protein kinase N2): Ki 5.01187 nM
- PRKD3 (protein kinase D3): Ki 12.5893 nM
- PRKX (protein kinase cAMP-dependent X-linked catalytic subunit): Ki 3.16228 nM
- STK17A (serine/threonine kinase 17a): Ki 7.94328 nM
